H4C8 (Homo sapiens): relations recorded in curated interaction databases (part 2 of 3)

H4C8 interacts with HIRIP3 (BioGRID) [PMID 22863883, 30804502]; HJURP (IntAct/BioGRID) [PMID 19410544, 20080577, 21478274, 33961781]; HLA-A (BIND) [PMID 15688035]; HLTF (BioGRID) [PMID 27248496, 30804502]; HMBOX1 (BioGRID) [PMID 30804502]; HMG20A (BioGRID) [PMID 27248496, 30804502]; HMG20B (BioGRID) [PMID 30804502]; HMGA1 (IntAct/BioGRID) [PMID 30021884, 30804502, 35271311]; HMGA2 (BioGRID) [PMID 36835656]; HMGB1 (IntAct/BioGRID) [PMID 29721183, 30804502]; HMGB2 (BioGRID) [PMID 27248496]; HMGN1 (BIND/BioGRID) [PMID 15345777, 30804502]; HMGN2 (IntAct/BioGRID) [PMID 30021884, 30804502]; HMGN3 (BioGRID) [PMID 30804502]; HMGN4 (BioGRID) [PMID 30804502, 33961781]; HMGN5 (BioGRID) [PMID 30804502, 35271311]; HMGXB4 (BioGRID) [PMID 30804502]; HNRNPA0 (BioGRID) [PMID 27248496, 30804502]; HNRNPA1 (BioGRID) [PMID 30804502]; HNRNPA2B1 (BioGRID) [PMID 27248496, 30804502]; HNRNPA3 (IntAct/BioGRID) [PMID 24502978, 27248496, 30804502]; HNRNPAB (BioGRID) [PMID 27248496, 30804502]; HNRNPC (BioGRID) [PMID 27248496, 30804502]; HNRNPCL2 (IntAct) [PMID 24502978]; HNRNPD (BioGRID) [PMID 26318153, 27248496, 30804502].
H4C8 interacts with HNRNPDL (BioGRID) [PMID 30804502]; HNRNPF (BioGRID) [PMID 30804502]; HNRNPH1 (IntAct/BioGRID) [PMID 24502978, 30804502]; HNRNPH2 (BioGRID) [PMID 30804502]; HNRNPH3 (BioGRID) [PMID 30804502]; HNRNPK (BioGRID) [PMID 30804502]; HNRNPL (BioGRID) [PMID 30804502]; HNRNPM (BioGRID) [PMID 30804502]; HNRNPR (BioGRID) [PMID 30804502, 35831314]; HNRNPU (IntAct/BioGRID) [PMID 24502978, 30804502]; HNRNPUL1 (BioGRID) [PMID 27248496, 30804502]; HNRNPUL2-BSCL2 (BioGRID) [PMID 30804502]; HOMEZ (BioGRID) [PMID 30804502]; HOXA10 (BioGRID) [PMID 30804502]; HOXA11 (BioGRID) [PMID 30804502]; HOXA3 (BioGRID) [PMID 30804502]; HOXC10 (BIND/BioGRID) [PMID 15616580, 30804502]; HOXC11 (BioGRID) [PMID 30804502]; HOXC8 (BIND) [PMID 15616580]; HOXC9 (BioGRID) [PMID 30804502]; HOXD9 (BioGRID) [PMID 30804502]; HP1BP3 (BioGRID) [PMID 30804502]; HPF1 (BioGRID) [PMID 27067600]; HSF1 (BioGRID) [PMID 36339263]; HSP90B1 (BioGRID) [PMID 27248496].
H4C8 interacts with HSPA1A (BioGRID) [PMID 27248496, 30804502]; HSPA1B (BioGRID) [PMID 27248496, 30804502]; HSPA4L (BioGRID) [PMID 27248496]; HSPA5 (BioGRID) [PMID 30804502, 35831314, 36042349]; HSPA6 (BioGRID) [PMID 30804502]; HSPA7 (IntAct/BioGRID) [PMID 27248496, 30021884, 30804502]; HSPA8 (BioGRID) [PMID 27248496, 30804502, 32687490]; HSPA9 (BioGRID) [PMID 30804502]; HSPB1 (BioGRID) [PMID 30804502]; HSPD1 (BioGRID) [PMID 30804502]; HSPH1 (BioGRID) [PMID 22863883, 27248496]; HTATSF1 (BioGRID) [PMID 30804502]; HTT (IntAct) [PMID 32814053]; HULC (BioGRID) [PMID 32572027]; IARS1 (BioGRID) [PMID 27248496]; IFI16 (BioGRID) [PMID 30804502]; IFI6 (BIND) [PMID 15502823]; IFNAR1 (BIND) [PMID 15345777]; IFNGR2 (BIND) [PMID 15345777]; IGFBP3 (BioGRID) [PMID 30725116]; IGFBP6 (BIND) [PMID 15616580]; IGSF3 (IntAct/BioGRID) [PMID 30021884]; IK (BioGRID) [PMID 30804502]; IKBIP (BioGRID) [PMID 30804502]; IL10RB (BIND) [PMID 15345777].
H4C8 interacts with IL12B (IntAct) [PMID 21310195]; IL2 (IntAct) [PMID 23543754]; ILF2 (BioGRID) [PMID 30804502]; ILF3 (BioGRID) [PMID 30804502]; ILVBL (BioGRID) [PMID 30804502]; IMPDH2 (BioGRID) [PMID 34079125]; ING1 (BioGRID) [PMID 30804502]; ING2 (BioGRID) [PMID 30804502]; ING3 (BioGRID) [PMID 30804502]; ING4 (BioGRID) [PMID 30804502]; ING5 (BioGRID) [PMID 30804502]; INIP (BioGRID) [PMID 30804502]; INO80 (IntAct/BioGRID) [PMID 19014934, 27248496, 29643506, 30804502]; INO80B (IntAct) [PMID 29643506]; INO80B-WBP1 (BioGRID) [PMID 30804502]; INO80C (BioGRID) [PMID 30804502]; INO80D (BioGRID) [PMID 30804502]; INO80E (BioGRID) [PMID 30804502]; INTS1 (BioGRID) [PMID 27248496, 30804502]; INTS10 (BioGRID) [PMID 30804502]; INTS11 (BioGRID) [PMID 30804502]; INTS12 (BioGRID) [PMID 30804502]; INTS13 (BioGRID) [PMID 30804502]; INTS14 (BioGRID) [PMID 27248496, 30804502]; INTS2 (BioGRID) [PMID 30804502].
H4C8 interacts with INTS3 (BioGRID) [PMID 30804502]; INTS4 (BioGRID) [PMID 30804502]; INTS5 (BioGRID) [PMID 30804502]; INTS6 (BioGRID) [PMID 30804502]; INTS7 (BioGRID) [PMID 30804502]; INTS9 (BioGRID) [PMID 30804502]; IPO4 (IntAct/BioGRID) [PMID 28514442, 33961781, 35831314]; IPO5 (BioGRID) [PMID 27248496]; IPO8 (BIND) [PMID 15616580]; IPO9 (IntAct) [PMID 24463511]; IQANK1 (IntAct) [PMID 24502978]; ISG20L2 (BioGRID) [PMID 30804502]; ISY1 (BioGRID) [PMID 30804502]; ITFG1 (BioGRID) [PMID 25437307]; ITGA4 (BioGRID) [PMID 22623428]; ITPR3 (BIND/BioGRID) [PMID 15688035, 30804502]; ITSN1 (BIND) [PMID 15345777]; IVL (IntAct) [PMID 26763441]; IWS1 (BioGRID) [PMID 30804502]; JADE1 (BioGRID) [PMID 29382722]; JADE3 (BioGRID) [PMID 30804502]; JAZF1 (BioGRID) [PMID 30804502]; JDP2 (BioGRID) [PMID 30804502]; JMJD1C (BioGRID) [PMID 30804502]; JMJD4 (IntAct) [PMID 24360279].
H4C8 interacts with JMJD6 (BioGRID) [PMID 22863883, 29373688]; JPH2 (IntAct/BioGRID) [PMID 30021884]; JRKL (BioGRID) [PMID 30804502]; JUN (IntAct/BioGRID) [PMID 25609649, 30804502]; JUNB (BioGRID) [PMID 30804502]; JUND (BioGRID) [PMID 30804502]; KANSL1 (BioGRID) [PMID 30804502]; KANSL2 (BioGRID) [PMID 30804502]; KANSL3 (BioGRID) [PMID 30804502]; KARS1 (BioGRID) [PMID 30804502]; KAT14 (BioGRID) [PMID 19103755, 30804502, 30890647]; KAT2A (BioGRID) [PMID 8684459, 14752096, 16096645, 16287840, 18206973, 30804502]; KAT2B (BIND/BioGRID) [PMID 8684459, 10777601, 10891493, 10958685, 11163245, 11818576 and 11 more]; KAT5 (IntAct/BioGRID) [PMID 10966108, 15005629, 16287840, 16844118, 19783983, 20351180 and 8 more]; KAT6A (BioGRID) [PMID 11742995, 17925393, 23431171, 26625199, 30804502, 36180891]; KAT7 (BioGRID) [PMID 15963510, 19393168, 20129055, 26625199, 27248496, 29382722 and 1 more]; KAT8 (BioGRID) [PMID 16227571, 19766566, 23415232, 30804502]; KCNAB1 (BIND) [PMID 15688037]; KCNJ15 (BIND) [PMID 15345777]; KDM1A (BioGRID) [PMID 30804502, 34079125]; KDM1B (BioGRID) [PMID 30804502]; KDM2A (IntAct/BioGRID) [PMID 24981860, 30804502]; KDM2B (BioGRID) [PMID 30804502]; KDM4A (IntAct/BioGRID) [PMID 16415788, 17190600, 22373579]; KDM4B (IntAct) [PMID 22373579].
H4C8 interacts with KDM5A (BioGRID) [PMID 30804502]; KDM6A (BioGRID) [PMID 30804502]; KHDRBS1 (BioGRID) [PMID 30804502]; KIF11 (BioGRID) [PMID 27248496]; KIF14 (BioGRID) [PMID 31586073]; KIF18B (BioGRID) [PMID 27248496, 30804502]; KIF20A (BioGRID) [PMID 30804502, 31586073]; KIF22 (BioGRID) [PMID 30804502]; KIF23 (BioGRID) [PMID 30804502, 31586073]; KIF2C (BioGRID) [PMID 30804502]; KIF3A (IntAct) [PMID 30021884]; KIF4A (BioGRID) [PMID 27248496, 30804502]; KLF13 (BioGRID) [PMID 30804502]; KLF16 (BioGRID) [PMID 30804502]; KLF4 (BioGRID) [PMID 30804502]; KLF5 (BioGRID) [PMID 30804502]; KLHL20 (BioGRID) [PMID 33961781]; KMT2A (BioGRID) [PMID 16878130, 20452361, 27248496, 30804502]; KMT2B (BioGRID) [PMID 30804502]; KMT2C (BioGRID) [PMID 30604749, 30804502, 31127101]; KMT2D (BioGRID) [PMID 30604749, 30804502, 31127101]; KMT5A (IntAct/BioGRID) [PMID 12121615, 15933069, 15933070, 15964846, 18418072, 18512960 and 3 more]; KMT5B (BioGRID) [PMID 15145825]; KMT5C (BioGRID) [PMID 15145825]; KNOP1 (BioGRID) [PMID 30804502].
H4C8 interacts with KPNA2 (BioGRID) [PMID 30804502]; KPNA4 (IntAct) [PMID 22810585]; KPNA5 (IntAct) [PMID 22810585]; KPNB1 (BioGRID) [PMID 30804502]; KRR1 (BioGRID) [PMID 33961781]; KRT17 (BioGRID) [PMID 29859926]; KRT18 (BioGRID) [PMID 27248496, 30804502]; KRT19 (BioGRID) [PMID 27248496]; KRT6B (BIND) [PMID 15616580]; KRT8 (BIND/BioGRID) [PMID 15616580, 27248496]; KRTAP6-3 (BIND) [PMID 15345777]; KTN1 (BioGRID) [PMID 30804502]; L3MBTL1 (IntAct/BioGRID) [PMID 16415788, 17540172, 18026117]; L3MBTL2 (BioGRID) [PMID 20385135, 21596310, 24369422, 30804502]; L3MBTL3 (BioGRID) [PMID 30804502]; LAMA4 (BIND) [PMID 15688035]; LARP1B (IntAct/BioGRID) [PMID 30021884]; LARP7 (BioGRID) [PMID 26725010, 29845934]; LARS1 (BioGRID) [PMID 27248496]; LAS1L (BioGRID) [PMID 30804502]; LATS1 (BioGRID) [PMID 35941108]; LBR (BioGRID) [PMID 22052904, 30804502]; LCA5L (BIND) [PMID 15345777]; LCOR (BioGRID) [PMID 30804502]; LDLR (BioGRID) [PMID 30804502].
H4C8 interacts with LEMD2 (BioGRID) [PMID 30804502]; LEMD3 (BioGRID) [PMID 30804502]; LEO1 (BioGRID) [PMID 30804502]; LGALS9 (BioGRID) [PMID 31995728]; LIG3 (BioGRID) [PMID 27248496, 30804502]; LIN37 (IntAct/BioGRID) [PMID 17531812, 30804502]; LIN52 (BioGRID) [PMID 30804502]; LIN54 (IntAct/BioGRID) [PMID 17531812, 30804502]; LIN9 (BioGRID) [PMID 30804502]; LINC00479 (BIND) [PMID 15345777]; LLPH (BioGRID) [PMID 30804502]; LMNA (BioGRID) [PMID 25948554, 27248496, 30419336, 30804502]; LMNB1 (BioGRID) [PMID 30804502, 35271311]; LMNB2 (BioGRID) [PMID 30804502]; LMO3 (IntAct) [PMID 32814053]; LMO7 (BioGRID) [PMID 30804502]; LOXL2 (BioGRID) [PMID 31409639]; LRBA (BIND) [PMID 15616580]; LRIF1 (BioGRID) [PMID 30804502]; LRPPRC (IntAct/BioGRID) [PMID 24502978, 27248496]; LRRC59 (BioGRID) [PMID 30804502]; LRRK2 (IntAct) [PMID 31046837]; LRWD1 (BioGRID) [PMID 20850016, 27248496, 30804502]; LSM2 (BioGRID) [PMID 30804502]; LSM3 (BioGRID) [PMID 30804502].
H4C8 interacts with LSM4 (BioGRID) [PMID 30804502]; LSM5 (BioGRID) [PMID 30804502]; LSM6 (BioGRID) [PMID 30804502]; LSM7 (BioGRID) [PMID 30804502]; LTF (BIND) [PMID 15688037]; LUC7L (BioGRID) [PMID 30804502]; LUC7L2 (BioGRID) [PMID 30804502]; LUC7L3 (BioGRID) [PMID 30804502]; LUZP4 (BioGRID) [PMID 25662211]; LYAR (BioGRID) [PMID 30804502]; MACO1 (BioGRID) [PMID 30804502]; MACROH2A1 (BIND/IntAct/BioGRID) [PMID 16107708, 24502978, 25417162, 27248496, 33961781]; MACROH2A2 (BioGRID) [PMID 33961781]; MAFF (BioGRID) [PMID 30804502]; MAFG (BioGRID) [PMID 30804502]; MAFK (BioGRID) [PMID 30804502]; MAGOH (IntAct/BioGRID) [PMID 23084401]; MAGOHB (BioGRID) [PMID 30804502]; MAGT1 (BioGRID) [PMID 30804502]; MALAT1 (BioGRID) [PMID 28973437]; MANF (BIND) [PMID 15688037]; MAP1B (BioGRID) [PMID 27248496]; MAP3K1 (IntAct) [PMID 14743216]; MAP3K3 (IntAct) [PMID 14743216]; MAP3K7 (BIND/IntAct) [PMID 14743216, 15688035].
H4C8 interacts with MAP4K4 (BioGRID) [PMID 35271311]; MAP7 (BioGRID) [PMID 30804502]; MAP7D1 (BioGRID) [PMID 30804502]; MAP7D3 (BioGRID) [PMID 30804502]; MAPK1 (BioGRID) [PMID 19847302]; MAPK3 (BioGRID) [PMID 19847302]; MAPKAPK3 (BIND) [PMID 15688037]; MAPT (IntAct) [PMID 35063084]; MARS1 (BIND) [PMID 15616580]; MATR3 (BioGRID) [PMID 30804502]; MAU2 (BioGRID) [PMID 30804502]; MAX (BioGRID) [PMID 30804502]; MAZ (BioGRID) [PMID 30804502]; MBD1 (BioGRID) [PMID 30804502]; MBD2 (BioGRID) [PMID 30804502]; MBD3 (BioGRID) [PMID 30804502]; MBD4 (BioGRID) [PMID 30804502]; MBD5 (BioGRID) [PMID 36180891]; MBD6 (BioGRID) [PMID 36180891]; MBIP (BioGRID) [PMID 30804502]; MBTD1 (IntAct/BioGRID) [PMID 27153538, 30804502]; MCCC1 (BioGRID) [PMID 30804502]; MCCC2 (BioGRID) [PMID 30804502]; MCM10 (BioGRID) [PMID 35271311]; MCM2 (IntAct/DIP/BioGRID) [PMID 19862764, 25963833, 26167883, 27248496, 28514442, 33961781].
H4C8 interacts with MCM3 (IntAct/BioGRID) [PMID 19862764]; MCM4 (IntAct/BioGRID) [PMID 19862764, 27248496, 28514442, 33961781]; MCM5 (IntAct/BioGRID) [PMID 19862764, 25963833]; MCM6 (IntAct/BioGRID) [PMID 19862764, 27248496, 28514442, 33961781]; MCM7 (IntAct/BioGRID) [PMID 19862764, 27248496, 28514442, 33961781]; MCPH1 (BioGRID) [PMID 30804502]; MCRS1 (BioGRID) [PMID 30804502]; MDC1 (BioGRID) [PMID 27248496, 30804502]; MDFI (BIND) [PMID 15688035]; MDM2 (BIND) [PMID 15546622, 15616580]; MDN1 (BioGRID) [PMID 27248496, 30804502]; ME1 (BIND) [PMID 15688035]; MEAF6 (BioGRID) [PMID 30804502]; MECOM (BioGRID) [PMID 23858473, 30804502]; MECP2 (BioGRID) [PMID 21278419, 30804502]; MED1 (BioGRID) [PMID 27248496, 30804502]; MED10 (BioGRID) [PMID 30804502]; MED13 (BIND) [PMID 15616580]; MED17 (BioGRID) [PMID 30804502]; MED29 (BioGRID) [PMID 30804502]; MED4 (BioGRID) [PMID 30804502]; MED6 (BioGRID) [PMID 30804502]; MED9 (BioGRID) [PMID 30804502]; MEN1 (BioGRID) [PMID 14992727, 30804502]; MEPCE (BioGRID) [PMID 29845934].
H4C8 interacts with METAP2 (BIND) [PMID 15616580]; METTL1 (DIP) [PMID 26751069]; METTL14 (IntAct/BioGRID) [PMID 29507755]; METTL3 (IntAct/BioGRID) [PMID 29507755]; MFAP1 (BioGRID) [PMID 30804502]; MGA (BioGRID) [PMID 30804502]; MGMT (BIND/BioGRID) [PMID 15765097, 16226712]; MICALL2 (BioGRID) [PMID 36307841]; MIDEAS (BioGRID) [PMID 30804502]; MIER1 (BioGRID) [PMID 30804502]; MIF (BioGRID) [PMID 27248496]; MIS18A (BIND) [PMID 15345777]; MISP (BioGRID) [PMID 30804502]; MITF (BioGRID) [PMID 30804502]; MKI67 (BioGRID) [PMID 30804502]; MKRN2 (BIND) [PMID 15688037]; MLH1 (BIND) [PMID 15688037]; MLLT1 (BioGRID) [PMID 25921070, 30804502]; MLX (BioGRID) [PMID 30804502]; MLXIP (BioGRID) [PMID 30804502]; MLXIPL (BioGRID) [PMID 30804502]; MME (BIND) [PMID 15688037]; MMS22L (IntAct/BioGRID) [PMID 28514442, 33961781]; MNT (BioGRID) [PMID 30804502]; MOGS (BioGRID) [PMID 30804502].
H4C8 interacts with MORF4L1 (BioGRID) [PMID 30804502]; MORF4L2 (BioGRID) [PMID 30804502]; MPG (BioGRID) [PMID 30804502]; MPHOSPH8 (BioGRID) [PMID 30804502, 35831314]; MRE11 (BioGRID) [PMID 27248496, 30804502, 32966758]; MRGBP (BioGRID) [PMID 30804502]; MRPS14 (BioGRID) [PMID 33961781]; MSANTD3 (BioGRID) [PMID 30804502]; MSH2 (BioGRID) [PMID 30804502]; MSH3 (BioGRID) [PMID 27248496, 30804502]; MSL1 (BioGRID) [PMID 30804502]; MSL2 (BioGRID) [PMID 21726816, 30804502]; MSL3 (BioGRID) [PMID 16227571, 20943666, 30804502]; MTA1 (IntAct/BioGRID) [PMID 26028330, 30804502]; MTA2 (IntAct/BioGRID) [PMID 21983900, 27248496, 30804502]; MTDH (BioGRID) [PMID 30804502]; MTF1 (BioGRID) [PMID 28416769]; MTF2 (BioGRID) [PMID 30804502]; MTNAP1 (BioGRID) [PMID 30804502]; MTO1 (BIND) [PMID 15688035]; MTREX (BioGRID) [PMID 30804502]; MTUS1 (BIND) [PMID 15765097]; MUS81 (BioGRID) [PMID 30804502]; MVP (BioGRID) [PMID 33961781]; MXD4 (BioGRID) [PMID 30804502].
H4C8 interacts with MXI1 (BioGRID) [PMID 30804502]; MYB (BioGRID) [PMID 29954426]; MYBBP1A (BioGRID) [PMID 27248496, 30804502]; MYBL2 (BioGRID) [PMID 30804502]; MYC (BIND/IntAct/BioGRID) [PMID 15765097, 23079660, 29467282, 30804502, 35013218, 36424410]; MYCN (BioGRID) [PMID 35013218]; MYH10 (BioGRID) [PMID 27248496]; MYH8 (IntAct/BioGRID) [PMID 28514442]; MYH9 (BioGRID) [PMID 30804502]; MYL6 (BioGRID) [PMID 30804502]; MYLK (BIND) [PMID 15765097]; MYLK2 (IntAct/BioGRID) [PMID 31980649]; MYO1E (BioGRID) [PMID 35271311]; MYPOP (BioGRID) [PMID 30804502]; NAA40 (IntAct/DIP/BioGRID) [PMID 25619998, 30804502, 33916271]; NAB2 (BIND) [PMID 15616580]; NAIF1 (BioGRID) [PMID 30804502]; NAP1L1 (IntAct/BioGRID) [PMID 24463511, 24502978, 27248496, 30902546]; NAP1L4 (BioGRID) [PMID 9325046, 27248496]; NAPSA (BioGRID) [PMID 30804502]; NASP (IntAct/BioGRID) [PMID 19862764, 20167597, 28514442, 29104064, 33961781, 34786730 and 1 more]; NAT10 (BioGRID) [PMID 30804502]; NBN (BioGRID) [PMID 30804502]; NCAM2 (BIND) [PMID 15345777]; NCAPD3 (BioGRID) [PMID 30804502].
H4C8 interacts with NCAPH (BioGRID) [PMID 27248496]; NCAPH2 (BioGRID) [PMID 30804502]; NCBP2 (IntAct/BioGRID) [PMID 30804502, 32960270]; NCBP2AS2 (BioGRID) [PMID 30804502]; NCBP3 (IntAct/BioGRID) [PMID 32960270, 34079125]; NCK1 (BioGRID) [PMID 35271311]; NCL (BioGRID) [PMID 30804502, 35831314]; NCLN (BioGRID) [PMID 30804502]; NCOA2 (BioGRID) [PMID 14747462]; NCOA3 (BioGRID) [PMID 11163245, 14747462]; NCOA4 (BIND) [PMID 15870692]; NCOA5 (BioGRID) [PMID 30804502]; NCOA6 (BioGRID) [PMID 30804502]; NCOR1 (BioGRID) [PMID 15832170, 30804502]; NCOR2 (BIND/BioGRID) [PMID 12840002, 15616580, 15832170, 30804502]; NDC1 (BioGRID) [PMID 30804502]; NDN (BioGRID) [PMID 32529326]; NDUFA5 (BioGRID) [PMID 30804502]; NDUFB10 (BioGRID) [PMID 30804502]; NDUFS6 (BioGRID) [PMID 30804502]; NDUFS8 (BioGRID) [PMID 30804502]; NEB (IntAct/BioGRID) [PMID 30021884]; NECAP1 (BioGRID) [PMID 35271311]; NEK1 (BIND) [PMID 15616580]; NEK2 (BioGRID) [PMID 29863498].
H4C8 interacts with NEMP1 (BioGRID) [PMID 30804502]; NFE2L2 (BioGRID) [PMID 30804502]; NFIA (BioGRID) [PMID 30804502]; NFIB (BioGRID) [PMID 30804502]; NFIC (BioGRID) [PMID 30804502]; NFIL3 (BioGRID) [PMID 30804502]; NFIX (BioGRID) [PMID 30804502]; NFKB1 (IntAct) [PMID 25609649]; NFKBIL1 (BioGRID) [PMID 30804502]; NFRKB (BioGRID) [PMID 30804502]; NFX1 (BioGRID) [PMID 17267499]; NFXL1 (BioGRID) [PMID 30804502]; NGDN (BioGRID) [PMID 30804502]; NHP2 (BioGRID) [PMID 30804502]; NIFK (BioGRID) [PMID 30804502]; NINL (BioGRID) [PMID 28718761]; NIP7 (BioGRID) [PMID 30804502]; NIPBL (BioGRID) [PMID 30804502]; NKRF (BioGRID) [PMID 30804502]; NKTR (BioGRID) [PMID 30804502]; NKX2-1 (BioGRID) [PMID 28192407]; NLGN1 (IntAct) [PMID 24502978]; NME2 (BioGRID) [PMID 27248496]; NOC2L (BioGRID) [PMID 16322561, 30804502]; NOL10 (BioGRID) [PMID 30804502].
H4C8 interacts with NOL11 (BioGRID) [PMID 30804502]; NOL7 (BioGRID) [PMID 30804502]; NOL8 (BioGRID) [PMID 30804502]; NOL9 (BioGRID) [PMID 30804502]; NOLC1 (IntAct/BioGRID) [PMID 24502978, 30804502]; NOM1 (BioGRID) [PMID 30804502]; NONO (BioGRID) [PMID 30804502]; NOP10 (BioGRID) [PMID 30804502]; NOP16 (BioGRID) [PMID 30804502]; NOP2 (BioGRID) [PMID 30804502]; NOP56 (BioGRID) [PMID 27248496, 30804502]; NOP58 (BioGRID) [PMID 27248496, 30804502]; NOP9 (BioGRID) [PMID 30804502]; NPAT (IntAct/BioGRID) [PMID 28514442, 33961781]; NPM1 (IntAct/BioGRID) [PMID 16107701, 19862764, 20080577, 24502978, 29104064, 30804502 and 2 more]; NPM3 (BioGRID) [PMID 30804502]; NR2C2 (BioGRID) [PMID 30463901, 30804502]; NR2F1 (BioGRID) [PMID 30804502]; NR3C1 (BioGRID) [PMID 35124280]; NR4A1 (BioGRID) [PMID 30804502]; NRIP1 (BIND) [PMID 15345777]; NSD1 (BioGRID) [PMID 21806967, 24412544, 25494638, 30804502]; NSD2 (BioGRID) [PMID 25494638, 30804502, 31248990]; NSD3 (BioGRID) [PMID 25494638, 30804502]; NSUN5P2 (IntAct) [PMID 24502978].
H4C8 interacts with NTHL1 (BioGRID) [PMID 30804502]; NTRK1 (BIND/BioGRID) [PMID 15870692, 25921289]; NTS (BIND) [PMID 15616580]; NUCKS1 (BioGRID) [PMID 35271311]; NUDCD2 (BioGRID) [PMID 32665550]; NUDT21 (BioGRID) [PMID 30804502]; NUMA1 (BioGRID) [PMID 27248496, 30804502, 35271311]; NUP107 (BioGRID) [PMID 30804502]; NUP133 (BioGRID) [PMID 30804502]; NUP153 (BioGRID) [PMID 27248496, 30804502]; NUP188 (BioGRID) [PMID 30804502]; NUP205 (IntAct) [PMID 24502978]; NUP214 (BioGRID) [PMID 30804502]; NUP43 (BioGRID) [PMID 30804502, 37689310]; NUP50 (BioGRID) [PMID 30804502]; NUP62 (BioGRID) [PMID 30804502]; NUP88 (BioGRID) [PMID 30804502]; NUP93 (BioGRID) [PMID 30804502]; NUP98 (BioGRID) [PMID 30804502]; NUPR1 (BioGRID) [PMID 32780723]; NUSAP1 (BioGRID) [PMID 30804502]; NXF1 (BioGRID) [PMID 30804502]; OBSL1 (BioGRID) [PMID 24711643]; OGT (BioGRID) [PMID 30804502]; ONECUT2 (BioGRID) [PMID 30804502].
H4C8 interacts with ORC1 (IntAct/BioGRID) [PMID 22398447, 30804502, 31160578, 34581668]; ORC2 (BioGRID) [PMID 20850016, 30804502]; ORC3 (BioGRID) [PMID 20850016, 27248496, 30804502]; ORC4 (BioGRID) [PMID 20850016]; ORC5 (BioGRID) [PMID 20850016, 30804502]; OSBP (BioGRID) [PMID 22863883]; OSBPL3 (BioGRID) [PMID 30804502]; OSTM1 (BIND) [PMID 15688035]; OTX1 (BioGRID) [PMID 30804502]; OVOL2 (BioGRID) [PMID 35896951]; PABPC1 (BioGRID) [PMID 35831314]; PABPC4 (BioGRID) [PMID 27248496]; PABPN1 (BioGRID) [PMID 30804502]; PADI4 (BIND) [PMID 15345777]; PAF1 (BioGRID) [PMID 30804502]; PAGE5 (BioGRID) [PMID 33961781]; PAGR1 (BioGRID) [PMID 30804502]; PAK1 (BIND/BioGRID) [PMID 15864311]; PAK2 (BioGRID) [PMID 21724829]; PALB2 (BioGRID) [PMID 30804502, 32041954]; PAM16 (BioGRID) [PMID 30804502]; PAN2 (BioGRID) [PMID 23398456]; PARP1 (IntAct/BioGRID) [PMID 19470756, 20525793, 24463511, 27248496, 30804502, 33961781 and 2 more]; PARP10 (BIND/BioGRID) [PMID 15674325]; PARP2 (BioGRID) [PMID 27248496, 30804502, 33961781].
H4C8 interacts with PATZ1 (BioGRID) [PMID 30804502]; PAX6 (BioGRID) [PMID 30804502]; PAXBP1 (BIND/BioGRID) [PMID 15345777, 30804502]; PAXIP1 (BioGRID) [PMID 30804502]; PBK (BIND) [PMID 15765097]; PBRM1 (BioGRID) [PMID 20368734, 27248496, 30804502]; PC (BioGRID) [PMID 30804502]; PCBP1 (BioGRID) [PMID 30804502]; PCBP2 (BioGRID) [PMID 30804502]; PCCA (BioGRID) [PMID 30804502]; PCGF1 (BioGRID) [PMID 30804502]; PCGF6 (BioGRID) [PMID 30804502]; PCNA (DIP/BioGRID) [PMID 26751069, 27248496]; PDCD11 (BioGRID) [PMID 30804502]; PDE10A (BIND) [PMID 15688035]; PDGFC (BIND) [PMID 15616580]; PDS5A (BioGRID) [PMID 27248496, 30804502]; PDS5B (BioGRID) [PMID 27248496]; PELP1 (BioGRID) [PMID 15456770, 30804502]; PENK (BIND) [PMID 15765097]; PES1 (BioGRID) [PMID 27248496]; PEX11B (BioGRID) [PMID 30804502]; PFDN5 (BIND) [PMID 15616580]; PGAM5 (BioGRID) [PMID 30804502]; PGR (BIND) [PMID 15019994].
H4C8 interacts with PHB1 (BioGRID) [PMID 27025967, 30804502]; PHC2 (BioGRID) [PMID 30804502]; PHC3 (BioGRID) [PMID 30804502]; PHF1 (BioGRID) [PMID 29846670]; PHF12 (BioGRID) [PMID 30804502]; PHF14 (BioGRID) [PMID 27248496, 30804502]; PHF2 (BioGRID) [PMID 30804502]; PHF20 (IntAct/BioGRID) [PMID 16415788, 22449972, 30804502]; PHF20L1 (IntAct) [PMID 16415788]; PHF21A (BioGRID) [PMID 30804502]; PHF3 (BioGRID) [PMID 30804502]; PHF5A (BioGRID) [PMID 30804502]; PHF6 (BioGRID) [PMID 27248496]; PHF8 (BioGRID) [PMID 20622853, 30804502]; PHGDH (BioGRID) [PMID 36147463]; PHIP (BioGRID) [PMID 29089422]; PHRF1 (BioGRID) [PMID 30804502]; PIGR (BioGRID) [PMID 34638806]; PIH1D1 (BioGRID) [PMID 28515276]; PINK1 (BioGRID) [PMID 31300519]; PITX1 (BioGRID) [PMID 30804502]; PKD2 (BIND) [PMID 15616580]; PKP3 (BioGRID) [PMID 30804502]; PLEKHA4 (BioGRID) [PMID 31091453]; PLRG1 (BioGRID) [PMID 27248496, 30804502].
H4C8 interacts with PML (BioGRID) [PMID 17239008]; PNISR (BioGRID) [PMID 30804502]; PNKP (BioGRID) [PMID 27248496, 30804502]; PNN (BioGRID) [PMID 30804502]; POGZ (BioGRID) [PMID 27248496, 30804502]; POLA1 (BioGRID) [PMID 30104407]; POLB (BioGRID) [PMID 30804502]; POLDIP3 (BioGRID) [PMID 27248496, 30804502]; POLE3 (BioGRID) [PMID 30804502]; POLR1A (BioGRID) [PMID 27248496]; POLR1C (BioGRID) [PMID 30804502]; POLR1E (BioGRID) [PMID 30804502]; POLR1G (BioGRID) [PMID 30804502]; POLR2A (BioGRID) [PMID 30804502, 35831314]; POLR2B (BioGRID) [PMID 30804502]; POLR2C (BioGRID) [PMID 30804502]; POLR2D (BioGRID) [PMID 30804502, 35271311]; POLR2E (BioGRID) [PMID 30804502]; POLR2F (BioGRID) [PMID 30804502]; POLR2H (BioGRID) [PMID 30804502]; POLR2I (BioGRID) [PMID 30804502]; POLR2K (BioGRID) [PMID 30804502]; POLR2L (BioGRID) [PMID 30804502]; POLR3E (BioGRID) [PMID 30804502]; POM121C (BioGRID) [PMID 30804502].
H4C8 interacts with POP1 (BioGRID) [PMID 27248496, 30804502]; POPDC2 (BIND) [PMID 15688037]; POT1 (BioGRID) [PMID 30804502]; PPAN (BioGRID) [PMID 27248496]; PPHLN1 (BioGRID) [PMID 30804502]; PPIG (BioGRID) [PMID 30804502]; PPIH (BioGRID) [PMID 30804502]; PPIL4 (IntAct) [PMID 30021884]; PPM1G (BioGRID) [PMID 22863883]; PPM1H (IntAct) [PMID 31663853]; PPP1CA (BioGRID) [PMID 30804502]; PPP1CB (BioGRID) [PMID 27248496, 30804502]; PPP1CC (BioGRID) [PMID 30344098, 30804502]; PPP1R10 (BioGRID) [PMID 30804502]; PPP2R1A (BioGRID) [PMID 27248496, 30804502]; PPTC7 (BioGRID) [PMID 33961781]; PQBP1 (BioGRID) [PMID 30804502]; PRAME (IntAct/BioGRID) [PMID 23460923]; PRC1 (BioGRID) [PMID 30804502, 31586073]; PRDM11 (BioGRID) [PMID 30804502]; PRDM13 (IntAct/BioGRID) [PMID 24981860]; PRDM2 (BIND/BioGRID) [PMID 15765097, 30804502]; PRDX3 (BioGRID) [PMID 27248496]; PREB (BioGRID) [PMID 30804502]; PRICKLE4 (BIND) [PMID 15688035].
H4C8 interacts with PRKAB2 (IntAct) [PMID 24625528]; PRKACB (BioGRID) [PMID 34244791]; PRKAR2A (BioGRID) [PMID 27248496]; PRKCA (IntAct) [PMID 32814053]; PRKCB (IntAct/BioGRID) [PMID 31980649]; PRKDC (IntAct/BioGRID) [PMID 24463511, 24502978, 27248496, 30804502]; PRKN (BioGRID) [PMID 24244333, 32929329, 35256949, 35509820]; PRMT1 (IntAct/DIP/BioGRID) [PMID 11387442, 12704081, 15911693, 17043108, 17264152, 17426288 and 5 more]; PRMT3 (BioGRID) [PMID 22863883]; PRMT5 (IntAct/DIP/BioGRID) [PMID 14559996, 15485929, 15670829, 18404153, 20951943, 23071334 and 4 more]; PRMT6 (BioGRID) [PMID 18079182, 23349634]; PRMT7 (BioGRID) [PMID 17048991]; PRMT8 (BioGRID) [PMID 16051612, 17925405]; PRP4K (BioGRID) [PMID 27248496, 30804502]; PRPF19 (BioGRID) [PMID 30804502]; PRPF3 (BioGRID) [PMID 27248496, 30804502]; PRPF31 (BioGRID) [PMID 27248496, 30804502]; PRPF38A (BioGRID) [PMID 30804502]; PRPF4 (BioGRID) [PMID 30804502]; PRPF40A (BioGRID) [PMID 30804502]; PRPF6 (BioGRID) [PMID 27248496, 30804502]; PRPF8 (BioGRID) [PMID 28515276, 30804502]; PRR12 (BioGRID) [PMID 30804502]; PRSS21 (BioGRID) [PMID 30804502]; PSCA (BIND) [PMID 15765097].
H4C8 interacts with PSIP1 (BioGRID) [PMID 30804502]; PSME4 (IntAct/BioGRID) [PMID 23706739, 32447347]; PSMG1 (BIND) [PMID 15345777]; PTBP1 (BioGRID) [PMID 30804502]; PTCD3 (BioGRID) [PMID 35831314]; PTPN13 (BIND) [PMID 15616580]; PTPN6 (BioGRID) [PMID 35938192]; PTPRF (IntAct/BioGRID) [PMID 30021884]; PTPRG (BIND) [PMID 15688037]; PTRH2 (BioGRID) [PMID 30804502]; PURA (BioGRID) [PMID 27248496]; PURB (BioGRID) [PMID 27248496]; PVT1 (BIND) [PMID 15765097]; PWP2 (IntAct) [PMID 24502978]; PWWP2A (BioGRID) [PMID 30804502]; PXK (BIND) [PMID 15688037]; PXN (BIND) [PMID 15163412]; PYHIN1 (IntAct/BioGRID) [PMID 25665578]; QARS1 (BioGRID) [PMID 27248496]; QSER1 (BioGRID) [PMID 30804502]; RAB1A (IntAct) [PMID 24502978]; RAB3B (BioGRID) [PMID 34079125]; RABL3 (BioGRID) [PMID 30804502]; RACGAP1 (BioGRID) [PMID 27248496, 30804502]; RACK1 (BioGRID) [PMID 20410295].
H4C8 interacts with RAD18 (BioGRID) [PMID 30804502, 31076518]; RAD21 (BioGRID) [PMID 22145905, 27248496, 30804502]; RAD23A (BioGRID) [PMID 32209475]; RAD23B (BioGRID) [PMID 27248496, 30804502]; RAD50 (BioGRID) [PMID 30804502]; RAD51B (BIND/IntAct) [PMID 14595808]; RAE1 (BioGRID) [PMID 30804502]; RAG1 (BioGRID) [PMID 20122409]; RAI1 (BioGRID) [PMID 27248496, 30804502]; RALBP1 (IntAct/BioGRID) [PMID 31980649]; RALY (IntAct/BioGRID) [PMID 24502978, 30804502]; RALYL (IntAct) [PMID 24502978]; RAN (IntAct/BioGRID) [PMID 30021884, 30804502]; RANBP2 (BioGRID) [PMID 27248496, 30804502]; RANGAP1 (BioGRID) [PMID 27248496, 30804502]; RAPGEF2 (BioGRID) [PMID 25332235]; RARA (BioGRID) [PMID 16107701, 20080577, 29104064, 30804502, 34079125, 35831314]; RARB (BIND) [PMID 15688037]; RASAL1 (BIND) [PMID 15616580]; RAVER1 (BioGRID) [PMID 30804502]; RB1 (IntAct/BioGRID) [PMID 19249677]; RBBP4 (BIND/IntAct/BioGRID) [PMID 8858152, 9427644, 12628926, 19862764, 23178455, 24920672 and 7 more]; RBBP5 (BioGRID) [PMID 27248496, 30804502]; RBBP6 (BioGRID) [PMID 30804502]; RBBP7 (IntAct/DIP/BioGRID) [PMID 9427644, 18571423, 19862764, 20953179, 28514442, 29104064 and 2 more].
H4C8 interacts with RBBP8 (BioGRID) [PMID 31636387]; RBFOX2 (BioGRID) [PMID 30804502]; RBM10 (BioGRID) [PMID 27248496, 30804502]; RBM14 (BioGRID) [PMID 30804502]; RBM15 (BioGRID) [PMID 30804502]; RBM15B (BioGRID) [PMID 30804502]; RBM17 (BioGRID) [PMID 30804502]; RBM22 (BioGRID) [PMID 30804502]; RBM25 (BioGRID) [PMID 30804502]; RBM27 (BioGRID) [PMID 30804502]; RBM28 (BioGRID) [PMID 30804502]; RBM3 (BioGRID) [PMID 30804502]; RBM39 (BioGRID) [PMID 28302793, 30804502]; RBM4 (BioGRID) [PMID 30804502]; RBM42 (BioGRID) [PMID 30804502]; RBM45 (IntAct/BioGRID) [PMID 26979993]; RBM5 (BioGRID) [PMID 30804502]; RBM7 (BioGRID) [PMID 30804502]; RBM8A (BioGRID) [PMID 30804502]; RBMS3 (BIND) [PMID 15688037]; RBMX (BioGRID) [PMID 30804502]; RBMX2 (BioGRID) [PMID 30804502]; RBPJ (BioGRID) [PMID 30804502]; RBSN (BIND) [PMID 15688037]; RBX1 (BioGRID) [PMID 22863883, 30349055, 30804502].
H4C8 interacts with RC3H1 (BioGRID) [PMID 30209976]; RC3H2 (BioGRID) [PMID 30209976]; RCC1 (IntAct/BioGRID) [PMID 20347844, 30021884, 30804502]; RCC2 (BioGRID) [PMID 30804502]; RCHY1 (BioGRID) [PMID 34091597]; RCOR1 (BioGRID) [PMID 30804502]; RCOR3 (BioGRID) [PMID 30804502]; RECQL4 (BioGRID) [PMID 29229926]; RECQL5 (BioGRID) [PMID 30804502]; REEP4 (BioGRID) [PMID 30804502]; REEP5 (BioGRID) [PMID 34079125]; REST (BioGRID) [PMID 27976729, 30804502]; RFC1 (BIND/BioGRID) [PMID 15616580, 27248496, 30804502]; RFC2 (BioGRID) [PMID 27248496, 30804502]; RFC3 (BioGRID) [PMID 27248496, 30804502]; RFC4 (BioGRID) [PMID 27248496, 30804502]; RFC5 (BioGRID) [PMID 27248496, 30804502]; RFWD3 (BioGRID) [PMID 30804502]; RFX5 (BioGRID) [PMID 30804502]; RFX7 (BioGRID) [PMID 30804502]; RFXANK (BioGRID) [PMID 30804502]; RFXAP (BioGRID) [PMID 30804502]; RGPD3 (BioGRID) [PMID 30804502]; RIC1 (IntAct) [PMID 24502978]; RIF1 (BioGRID) [PMID 27248496, 30804502].